Organism: Homo sapiens
Source: miEAA, miRPathDB Reactome mature

microRNAs (6):
hsa-miR-3134, hsa-miR-324-3p, hsa-miR-193b-3p, hsa-miR-483-3p, hsa-miR-615-3p, hsa-miR-331-3p

microRNA set: Gluconeogenesis
